Organism: Xenopus laevis
Source: Gene Ontology annotations
Aspect: molecular function
Evidence codes: IEA electronic annotation

Genes annotated directly (3):
- pik3c2a.L: enables, IEA
- pik3cg.S: enables, IEA
- pik3c2a.S: enables, IEA

GO term: 1-phosphatidylinositol-4-phosphate 3-kinase activity
Catalysis of the reaction: a 1-phosphatidyl-1D-myo-inositol 4-phosphate + ATP = a 1-phosphatidyl-1D-myo-inositol 3,4-bisphosphate + ADP + H+.
Identifier: GO:0035005
Synonyms: phosphatidylinositol-4-phosphate 3-kinase activity
Parent terms: is a phosphatidylinositol kinase activity
